Organism: Homo sapiens
Source: Harmonizome dataset DisGeNET Gene-Disease Associations
Set type: disease
Association: gene-disease associations curated from genetic association studies
Measurement: genetic association by data aggregation from genome-wide association and other genetic association studies

Genes (35):
ACSL4, AGTR2, ALG13, ARHGEF6, ARX, CLCN4, CNKSR2, COL11A2, COL2A1, DLG3, DMD, FRMPD4, FTSJ1, GDI1, HCFC1, IL1RAPL1, IQSEC2, MECP2, MED12, MID2, PAK3, PGM3, PTCHD1, RAB39B, RPS6KA3,
SLC9A7, STEEP1, SYP, TSPAN7, UPF3B, USP27X, USP9X, ZNF41, ZNF711, ZNF81

Gene set: Mild Neurosensory Hearing Impairment
The presence of a mild form of sensorineural hearing impairment. (Human Phenotype Ontology, HP_0008587)
Link: https://www.disgenet.org/browser/0/1/0/C4021538
